# nucleotide catabolic process

Organism: Macaca mulatta
Source: Gene Ontology annotations
Aspect: biological process
Evidence codes: IEA electronic annotation

The chemical reactions and pathways resulting in the breakdown of nucleotides, any nucleoside that is esterified with (ortho)phosphate or an oligophosphate at any hydroxyl group on the glycose moiety; may be mono-, di- or triphosphate; this definition includes cyclic-nucleotides (nucleoside cyclic phosphates).

Genes annotated directly (3):
- NT5E (5'-nucleotidase ecto): involved in, IEA
- UPP1 (uridine phosphorylase 1): involved in, IEA
- UPP2 (uridine phosphorylase 2): involved in, IEA

Further genes annotated to more specific terms (86):
- A0A1D5R147
- A0A5F7ZE21
- A0A5F7ZFW5
- ADA (adenosine deaminase)
- ADPGK (ADP dependent glucokinase)
- AGGF1 (angiogenic factor with G-patch and FHA domains 1)
- ALDOA (aldolase, fructose-bisphosphate A)
- ALDOB (aldolase, fructose-bisphosphate B)
- ALDOC (aldolase, fructose-bisphosphate C)
- AMPD3 (adenosine monophosphate deaminase 3)
- ARAP1 (ArfGAP with RhoGAP domain, ankyrin repeat and PH domain 1)
- BPGM (bisphosphoglycerate mutase)
- CDA (cytidine deaminase)
- CNP (2',3'-cyclic nucleotide 3' phosphodiesterase)
- DCTPP1 (dCTP pyrophosphatase 1)
- DNPH1 (2'-deoxynucleoside 5'-phosphate N-hydrolase 1)
- DPYD (dihydropyrimidine dehydrogenase)
- DPYS (dihydropyrimidinase)
- DUT (deoxyuridine triphosphatase)
- ENO1 (enolase 1)
- ENO2 (enolase 2)
- ENO3 (enolase 3)
- ENO4 (enolase 4)
- ENTPD4 (ectonucleoside triphosphate diphosphohydrolase 4)
- ENTPD5 (ectonucleoside triphosphate diphosphohydrolase 5)
- ENTPD7 (ectonucleoside triphosphate diphosphohydrolase 7)
- FHIT (fragile histidine triad diadenosine triphosphatase)
- GAPDH (glyceraldehyde-3-phosphate dehydrogenase)
- GAPDHS (glyceraldehyde-3-phosphate dehydrogenase, spermatogenic)
- GCK (glucokinase)
- GDA (guanine deaminase)
- GPI (glucose-6-phosphate isomerase)
- HINT1 (histidine triad nucleotide binding protein 1)
- HK1 (hexokinase 1)
- HK2 (hexokinase 2)
- HK3 (hexokinase 3)
- HKDC1 (hexokinase domain containing 1)
- HPRT1 (hypoxanthine phosphoribosyltransferase 1)
- ITPA (inosine triphosphatase)
- LOC694593 (enolase 1-like)
- LOC695959 (diphosphoinositol polyphosphate phosphohydrolase 3-beta)
- LOC696959 (phosphoglycerate mutase 1)
- LOC704249 (phosphoglycerate kinase 1 pseudogene)
- LOC710798 (pyruvate kinase PKM)
- LOC714548 (phosphoglycerate mutase 1-like)
- NNMT (nicotinamide N-methyltransferase)
- NT5C (5', 3'-nucleotidase, cytosolic)
- NT5C1A (5'-nucleotidase, cytosolic IA)
- NT5C2 (5'-nucleotidase, cytosolic II)
- NT5DC4 (5'-nucleotidase domain containing 4)
- NT5M (5',3'-nucleotidase, mitochondrial)
- NUDT10 (nudix hydrolase 10)
- NUDT12 (nudix hydrolase 12)
- NUDT15 (nudix hydrolase 15)
- NUDT18 (nudix hydrolase 18)
- NUDT3 (nudix hydrolase 3)
- NUDT4 (nudix hydrolase 4)
- PARP14 (poly(ADP-ribose) polymerase family member 14)
- PARP6 (poly(ADP-ribose) polymerase family member 6)
- PDE2A (phosphodiesterase 2A)
- PDE2A3
- PDE4A (phosphodiesterase 4A)
- PDE4B (phosphodiesterase 4B)
- PDE4C (phosphodiesterase 4C)
- PDE4D (phosphodiesterase 4D)
- PDE8A (phosphodiesterase 8A)
- PDE8B (phosphodiesterase 8B)
- PDE9A (phosphodiesterase 9A)
- PFKFB2 (6-phosphofructo-2-kinase/fructose-2,6-biphosphatase 2)
- PFKL (phosphofructokinase, liver type)
- PFKM (phosphofructokinase, muscle)
- PFKP (phosphofructokinase, platelet)
- PGAM1 (phosphoglycerate mutase 1)
- PGAM2 (phosphoglycerate mutase 2)
- pgi
- PGK1 (phosphoglycerate kinase 1)
- PGK2 (phosphoglycerate kinase 2)
- PKLR (pyruvate kinase L/R)
- PKM (pyruvate kinase M1/2)
- SAMHD1 (SAM and HD domain containing deoxynucleoside triphosphate triphosphohydrolase 1)
- SARM1 (sterile alpha and TIR motif containing 1)
- TPI1 (triosephosphate isomerase 1)
- UCP2 (uncoupling protein 2)
- UPB1 (beta-ureidopropionase 1)
- VCP (valosin containing protein)
- XDH (xanthine dehydrogenase)

Identifier: GO:0009166
Synonyms: nucleotide breakdown; nucleotide catabolism; nucleotide degradation
Parent terms: is a nucleotide metabolic process; is a nucleoside phosphate catabolic process
Child terms with annotated genes: purine nucleotide catabolic process (69); pyrimidine nucleotide catabolic process (15); deoxyribonucleoside triphosphate catabolic process (7); cyclic nucleotide catabolic process (12); ribonucleotide catabolic process (70); diadenosine polyphosphate catabolic process (5); pyridine nucleotide catabolic process (41); flavin adenine dinucleotide catabolic process (1)
